Escherichia phage MS2: curated Gene Ontology annotations
Source: UniProt-GOA
Evidence codes: EXP inferred from experiment; IDA direct assay; IPI physical interaction

5'-3' RNA polymerase activity (molecular function, GO:0034062)
- P00585 (RNA-directed RNA polymerase beta chain): enables, EXP PMID:2202149

RNA binding (molecular function, GO:0003723)
- A (Maturation protein A): enables, IDA PMID:26608810
- P03612 (Capsid protein): enables, IDA PMID:7523953

identical protein binding (molecular function, GO:0042802)
- P03612: enables, IPI with UniProtKB:P03612 PMID:23019360; enables, IPI with UniProtKB:P03612 PMID:23810697

negative regulation of viral translation (biological process, GO:1904972)
- P03612: involved in, IDA PMID:4903176

virion attachment to host cell pilus (biological process, GO:0039666)
- A: involved in, IDA PMID:23810697

T=3 icosahedral viral capsid (cellular component, GO:0039617)
- P03612: located in, IDA PMID:8254664

host cell plasma membrane (cellular component, GO:0020002)
- P03609 (Lysis protein): located in, EXP PMID:3053640; located in, EXP PMID:2656650
